Organism: Candida dubliniensis CD36
Source: Gene Ontology annotations
Aspect: cellular component
Evidence codes: IEA electronic annotation

Genes annotated directly: located in, IEA (5):
CDC24, CDC42, FLC2, GSC1, RGD1

Further genes annotated to more specific terms (1):
YPT31

GO term: cleavage furrow
The cleavage furrow is a plasma membrane invagination at the cell division site. The cleavage furrow begins as a shallow groove and eventually deepens to divide the cytoplasm.
Identifier: GO:0032154
Parent terms: is a plasma membrane region; part of cell division site
Child terms with annotated genes: cleavage furrow leading edge (1)
